Gene list: camera-type eye development (GO:0043010)
Species: Danio rerio
Database: FishEnrichr library GO Biological Process 2018
Set type: genes annotated to a Gene Ontology biological process

Genes (51):
mkks wnt11 hmx1 adcyap1b foxi2 gdf6a shha cdh4 crb2a gnrh2 rnf216 nes nr1h3 ift54 hsp70 ift122 lhx2b rax six1b aldh7a1 mab21l2 foxl1 igf1ra fgf19 dixdc1a
bcor sox11b foxc1a igf1rb adcyap1a med27 atoh7 dmbx1a aldh1a2 otud4 myod1 rtn4b ctbp2a fgf8a lama1 pim1 abhd12 gnrh3 dlx3b pard3ab cib2 gart dlx4b rtn4a foxc1b
sox11a
